TP53BP1
Homo sapiens, miEAA, miRTarBase mature

microRNAs (3):
- hsa-miR-182-5p
- hsa-miR-361-5p
- hsa-miR-505-3p
